esophageal atresia
Caenorhabditis elegans, Alliance of Genome Resources disease annotations

Congenital abnormality characterized by the lack of full development of the ESOPHAGUS that commonly occurs with TRACHEOESOPHAGEAL FISTULA. Symptoms include excessive SALIVATION; GAGGING; CYANOSIS; and DYSPNEA.

Identifier: DOID:10485
Synonyms: congenital atresia of esophagus; congenital imperforate esophagus; Esophageal Atresias; imperforate esophagus; oesophageal atresia
Parent terms: is a esophageal disease; is a Digestive System Abnormalities
Child terms with annotated genes: esophageal atresia/tracheoesophageal fistula (9); syndromic microphthalmia 3 (1)
Evidence codes: IEA electronic annotation

Associated genes (3):
- eftu-2 (Tr-type G domain-containing protein): implicated via orthology, IEA based on EFTUD2 (Hsa)
- gst-10 (Glutathione S-transferase P 10;glutathione transferase): implicated via orthology, IEA based on GSTM1 (Hsa)
- gst-23 (Glutathione S-transferase): implicated via orthology, IEA based on GSTM1 (Hsa)

Further genes annotated to more specific terms (10):
- grd-1 (Ground-like domain-containing protein)
- sox-2 (HMG box domain-containing protein;Transcription factor sox-2)
- ztf-14 (C2H2-type domain-containing protein)
- hmp-1 (Alpha-catenin-like protein hmp-1;Vinculin)
- tra-1 (Sex-determining transformer protein 1)
- grd-2 (Ground-like domain-containing protein)
- hog-1 (HintN domain-containing protein)
- wrt-4 (Warthog protein 4 N-product)
- grd-11 (GRounDhog (hedgehog-like family))
- wrt-7 (Warthog protein 1)
